# Nr1i3 (nuclear receptor subfamily 1, group I, member 3)

Organism: Mus musculus
Source: TransmiR v3, literature

Repressed microRNAs (1):
- mmu-mir-122: PMID 26171734
